# intramolecular phosphotransferase activity

Organism: Pseudomonas aeruginosa PAO1
Source: Gene Ontology annotations
Aspect: molecular function
Evidence codes: IEA electronic annotation

Catalysis of the transfer of a phosphate group from one position to another within a single molecule.

Genes annotated directly (2):
- algC (phosphomannomutase): enables, IEA
- glmM (phosphoglucosamine mutase): enables, IEA

Further genes annotated to more specific terms (3):
PA2067, PA4425, pgm

Identifier: GO:0016868
Synonyms: intramolecular transferase activity, phosphotransferases; phosphomutase activity; phosphotransferase activity, with regeneration of donors, apparently catalyzing intramolecular transfers
Parent terms: is a intramolecular transferase activity
Child terms with annotated genes: phosphoglucomutase activity (2); phosphomannomutase activity (2); phosphoglycerate mutase activity (1); beta-phosphoglucomutase activity (1); phosphoglucosamine mutase activity (1); D-sedoheptulose 7-phosphate isomerase activity (1)
